# Export of Viral Ribonucleoproteins from Nucleus

Organism: Homo sapiens
Source: miEAA, miRPathDB Reactome mature

microRNAs (20):
- hsa-miR-125b-5p
- hsa-miR-15b-5p
- hsa-miR-16-5p
- hsa-miR-186-5p
- hsa-miR-30a-3p
- hsa-miR-31-3p
- hsa-miR-3161
- hsa-miR-324-5p
- hsa-miR-34a-3p
- hsa-miR-376a-2-5p
- hsa-miR-3935
- hsa-miR-423-3p
- hsa-miR-4312
- hsa-miR-4475
- hsa-miR-5007-5p
- hsa-miR-635
- hsa-miR-6508-5p
- hsa-miR-652-3p
- hsa-miR-8067
- hsa-miR-93-5p
